# Etretinate

Organism: Homo sapiens
Source: Harmonizome dataset DrugBank Drug Targets
Set type: drug
Association: protein-drug associations by manual literature curation
Measurement: association by literature curation

Genes (9):
- RXRB (retinoid X receptor beta)
- CRABP1 (cellular retinoic acid binding protein 1)
- RXRA (retinoid X receptor alpha)
- RARA (retinoic acid receptor alpha)
- RARG (retinoic acid receptor gamma)
- RXRG (retinoid X receptor gamma)
- RARB (retinoic acid receptor beta)
- CYP19A1 (cytochrome P450 family 19 subfamily A member 1)
- CYP26A1 (cytochrome P450 family 26 subfamily A member 1)

Link: http://www.drugbank.ca/drugs/DB00926
